Organism: Caenorhabditis elegans
Source: WormEnrichr library GO Biological Process 2018
Set type: genes annotated to a Gene Ontology biological process

Genes (23):
- bbs-8 (Tetratricopeptide repeat protein 8)
- daf-25 (Dauer abnormal formation protein 25)
- ego-2 (BRO1 domain-containing protein)
- erm-1 (Moesin/ezrin/radixin homolog 1)
- lin-10 (Protein lin-10)
- lin-2 (Protein lin-2)
- lin-7 (Protein lin-7 homolog)
- mgrn-1 (RING-type E3 ubiquitin transferase)
- osm-12 (BBSome complex member bbs-7)
- pigw-1 (Phosphatidylinositol-glycan biosynthesis class W protein)
- ppfr-4 (Serine/threonine-protein phosphatase 4 regulatory subunit ppfr-4)
- rab-10 (Ras-related protein Rab-10)
- rab-3 (Ras-related protein Rab-3)
- rab-6.2 (Ras-related protein rab-6.2)
- rab-8 (Ras-related protein Rab-8A)
- ric-8 (Chaperone ric-8;Synembryn;Synembryn-A)
- rme-8 (J domain-containing protein)
- snx-1 (PX domain-containing protein)
- tsp-12 (Tetraspanin-12)
- ttc-7 (TPR_REGION domain-containing protein;Tetratricopeptide repeat protein 7 N-terminal domain-containing protein)
- unc-11 (Phosphatidylinositol-binding clathrin assembly protein unc-11)
- vps-35 (Vacuolar protein sorting-associated protein 35)
- vps-4 (vesicle-fusing ATPase)

Set: protein localization to cell periphery (GO:1990778)
